Organism: Homo sapiens
Source: Gene Ontology annotations
Aspect: biological process
Evidence codes: IDA direct assay; IEA electronic annotation; ISS sequence or structural similarity

Genes annotated directly (3):
- METTL16 (methyltransferase 16, RNA N6-adenosine): involved in, IDA PMID:28525753
- QKI (QKI, KH domain containing RNA binding): involved in, ISS; IEA
- ZFP36 (ZFP36 zinc finger CCCH-type): involved in, IDA (part of negative regulation of cytokine production involved in inflammatory response) PMID:21606497

GO term: negative regulation of 3'-UTR-mediated mRNA stabilization
Any process that stops, prevents or reduces the frequency, rate or extent of 3'-UTR-mediated mRNA stabilization.
Identifier: GO:1905869
Synonyms: down regulation of 3'-untranslated region-mediated mRNA stabilization; down regulation of 3'-UTR-mediated mRNA stabilization; down-regulation of 3'-untranslated region-mediated mRNA stabilization; down-regulation of 3'-UTR-mediated mRNA stabilization; downregulation of 3'-untranslated region-mediated mRNA stabilization; downregulation of 3'-UTR-mediated mRNA stabilization
Parent terms: is a negative regulation of biological process; is a positive regulation of mRNA catabolic process; is a regulation of 3'-UTR-mediated mRNA stabilization
Regulates: negatively regulates 3'-UTR-mediated mRNA stabilization
